Organism: Homo sapiens
Source: ChEA3 tissue library, muscle
Content: genes co-expressed with the factor in samples of this tissue

Co-expressed genes (300):
MBTD1, LCORL, ITSN2, KIAA1143, MATR3, FAM135A, PTBP2, VPS54, PBX1, UBXN2B, ZFYVE16, GAB1, ZNF154, EPM2AIP1, STRBP, IFT81, ZC3H14, MLLT10, RBM12B, DZIP3, TRIM33, ZNF606, ZNF84, ZFP30, LMBR1,
ZNF529, KLHL23, ZNF33A, SLK, RGPD6, ATRX, PIAS1, ZNF776, PLEKHA5, SSBP2, DCAF16, ANKRD26, ABAT, FAM184A, TMEM161B, LRBA, SCAI, CEP57, CCNT2, PHIP, STRN, ZNF704, ERBB4, NSD3, TET2,
IREB2, KDM6A, OSBPL9, NCOA2, TOP2B, ZNF614, DICER1, ZNF611, ZNF43, FPGT-TNNI3K, AASS, ZNF197, USP37, PHACTR3, REPS2, TMEM245, SENP6, PDS5B, ZNF292, MPDZ, PHF3, KMT5B, CTPS2, MALT1, NBEA,
CEP295, ZBTB37, ZNF649, BMPR1A, TMEM106B, MPPED2, BPTF, MPHOSPH9, USP46, RUNX1T1, EPC2, ZNF644, ZNF418, DDX6, ARHGEF9, ZFP14, GARNL3, FZD3, RNPC3, EPB41L4A, RSBN1L, ZDHHC21, ZMYM4, ABRAXAS1, SLFN13,
AC010980.2, TTBK2, GTF2I, ZBED5, DPY19L2P1, C2CD5, KIAA1958, ZNF431, RSF1, PGGT1B, ABI2, CARF, ZMAT1, ZNF678, SREK1, ZMYM2, CHN2, NAALAD2, RBM41, ATF7IP, SF3B1, ATAD2B, KIDINS220, FILIP1, ZKSCAN8,
ZNF320, LRIG2, PBRM1, GCNT2, CHML, SENP7, ZNF518A, PPP2R2B, PKN2, HEATR5B, NCBP3, ERCC6L2, SEPSECS, PCCA, ZNF594, ARID2, HACE1, SMAD2, ZNF254, MARK1, N4BP2, BDP1, EFCAB13, TPR, NIPBL,
NHLRC2, DENND5B, TAB3, ACVR2B, NUDT16L2P, ZNF436, ALG10B, CTDSPL2, RIMKLB, SETDB1, DOP1A, RP11-33B1.1, GUCY1A2, PPP1R12B, PROX1, PNISR, E2F5, ZNF639, NEBL, SLC8A1, MARCHF7, PRDM5, ASXL3, MATCAP2, SHPRH,
PEX1, RBMXL1, TMEM170A, MIER3, RBM5, MAGI2, ICA1, RBAK, SCAF11, HOOK1, CCDC66, CASD1, AP5M1, ATE1, ZBTB34, RAPGEF2, ANGEL2, MGA, BAZ2B, CCDC160, MYLK3, LRRC37A4P, MTMR8, ZNF660, CHD7,
DHX36, ALMS1, FBXO25, ALPK2, EMSY, DCP2, DPY19L4, RP11-1023L17.1, G3BP2, PAXBP1, ZNF83, QKI, PUM2, DISC1, S100PBP, MAPKAPK5, ZNF780B, SETDB2, PRP4K, EXOC6B, MRPL42, ZNF248, ZNF525, ARIH1, CSRNP3,
SIKE1, GPBP1, INTS2, DMTF1, PANK3, STOX2, NSUN7, PIK3C3, TRMT9B, PDE6B, RAD50, ZNF814, ZNF121, CEP162, NLK, CACNB2, PPP6R3, NAB1, ELF2, ZNF480, FGF13, KDM3B, CNTRL, MCM9, FANCM,
TRDMT1, TIA1, LRRC37BP1, ASCC1, ZNF12, ZNF445, SYDE2, DMXL1, CPSF6, ZNF280D, BRWD1, TRIM24, GPRASP3, KATNAL2, SETD2, FAM117B, ZBBX, ARID4B, AFDN, ZNF507, INTS6L, EPS15, TBL1XR1, FNTA, ACP6,
SPOPL, WEE1, PARP8, ETNK1, MTHFD2L, FMO5, ZNF780A, KIF21A, HNRNPU, ZNF510, MAP3K1, RBM26, U2SURP, BSPRY, LINS1, AGO3, DENND6A, ARHGAP28, EPC1, DAAM1, GOLGA2P5, NAA25, ZNF711, MBD5, ZNF382

Transcription factor: ZNF33B (zinc finger protein 33B)
